T cell activation
Bos taurus, Gene Ontology annotations

The change in morphology and behavior of a mature or immature T cell resulting from exposure to a mitogen, cytokine, chemokine, cellular ligand, or an antigen for which it is specific.

Identifier: GO:0042110
Synonyms: T lymphocyte activation; T-cell activation; T-lymphocyte activation
Parent terms: is a lymphocyte activation
Child terms with annotated genes: establishment of T cell polarity (2); T cell activation involved in immune response (53); T cell differentiation (64); T cell proliferation (10); gamma-delta T cell activation (3); alpha-beta T cell activation (39)
Aspect: biological process
Evidence codes: IBA biological aspect of ancestor; IEA electronic annotation; NAS non-traceable author statement

Genes annotated directly (5):
- ADA (adenosine deaminase): involved in, IEA; IBA
- CD28 (CD28 molecule): involved in, IEA; IBA
- CD70 (CD70 molecule): involved in, IBA; IEA
- FKBP1A (FKBP prolyl isomerase 1A): involved in, NAS PMID:1701173
- RASGRP1 (RAS guanyl releasing protein 1): involved in, IBA; IEA

Genes annotated directly: involved in, IEA (19):
- CD276 (CD276 molecule)
- CD44 (CD44 molecule)
- CD80 (CD80 molecule)
- CD8A (CD8 subunit alpha)
- CUL4A (cullin 4A)
- DCAF12 (DDB1 and CUL4 associated factor 12)
- FOXP3 (forkhead box P3)
- GJA1 (gap junction protein alpha 1)
- GRB2 (growth factor receptor bound protein 2)
- IL4 (interleukin 4)
- ITK (IL2 inducible T cell kinase)
- LCK (LCK proto-oncogene, Src family tyrosine kinase)
- NLRC3 (NLR family CARD domain containing 3)
- NOC4L (nucleolar complex associated 4 homolog)
- PDCD5 (programmed cell death 5)
- PECAM1 (platelet and endothelial cell adhesion molecule 1)
- SMAD3 (SMAD family member 3)
- TRAF2 (TNF receptor associated factor 2)
- TRAF3IP2 (TRAF3 interacting protein 2)

Genes annotated directly: involved in, IBA (7):
HSH2D HSPD1 LOC522128 LY9 SLAMF6 SLAMF7 SLAMF9

Further genes annotated to more specific terms (112):
LOC112447878, LOC504295, TBX21, IKZF3, RIPK3, SHH, TBK1, KLRF1, RHOA, CD3D, NKG7, IFNB2, IFNB3, LOC523244, IFNW1, CDH26, IFN-tau-c1, LOC132345931, ZAP70, CXADR, IFNT2, STXBP2, IFNAD, LOC784525, LOC781948,
A0A3Q1LPD3, RABL3, NFKBIZ, FKBP1B, PRR7, CTPS1, IL6, CLEC4A, LOC112445660, LOC523509, PTCRA, PDP2, ITGAL, SCRIB, F2RL1, BAG6, GLI3, IFNB1, VAMP8, THEMIS, TREM2, CD3G, LEPR, TGFB1, IL12B,
LOC617565, EOMES, KIT, SEMA4A, IFN-TAU, ANXA1, IL10, AIRE, GPHR, LOC783912, IL12A, ELF4, MSN, RHOH, RSAD2, ASCL2, MR1, GPR183, STOML2, ICOS, CD3E, INFAF, LEP, CTSV, TNFSF18,
TYROBP, RAG1, SEMA6D, IFNAG, IRF4, CHD7, ICAM3, IL21, IFNAH, STX11, TNFSF8, PLXNA1, IFNAB, IFNE, LOC101905453, BATF, KMT2A, LFNG, P07348, MTOR, TMEM98, ZFP36L2, STAT3, LOC618947, ADAM17,
ATF2, FADD, IFNK, IFNAA, CD74, ZBTB46, MYB, CD4, IFNT3, LOC112443864, IFNAC, PTPRC
